Organism: Homo sapiens
Source: Harmonizome dataset GeneRIF Biological Term Annotations
Set type: biological term
Association: gene-biological term associations from literature-supported statements describing functions of genes
Measurement: association by literature curation

Genes (907):
AR, SHBG, KRT15, CXCL8, PAK4, CAPG, LDHA, MIR596, ZYX, FYN, ITGA2, CRP, CCR2, FABP4, USP22, IL11, FASLG, FAT1, TERT, TXN, CD27, IFNA1, EBAG9, NDRG1, PTPN11,
OGG1, ABCC8, MAGEA6, PAK1, CTAG1B, ID1, SLC15A1, NPM1, TYMS, VIP, TOP1, SNAI1, CD44, ETS1, INPP5D, IL10, PLK1, TACR1, MIR218-1, IL7R, KCNJ11, CTSB, SERPINE1, PKD2, STATH,
BCL2L11, DEFA1, VKORC1, LTBP1, CTNNB1, GOLPH3, ADM, FAM168A, CYP2A6, STAT3, TMPRSS11B, WWOX, PER1, VCAM1, AXIN1, PDCD4, KRT13, CD38, CASP14, DCC, SCGB3A1, VIM, MMP7, IGF2, ING5,
SERPINB5, HTN3, SERPINF2, DKK3, SFRP1, SLCO1B1, KCNQ1, TNFRSF1A, PMS1, BPIFA2, TFF3, IGF1, IGH, TNFRSF6B, SPP1, DEFB4A, TLR8, MSX1, ITGB3, MCM5, XPNPEP1, DCN, BUB1, ABCC2, TPP2,
INS, DEFA5, CIITA, FADD, SMURF2, HOXA10, HDGF, KRT10, TKTL1, CXCR2, CYP24A1, CLOCK, TMSB10, NOD1, CDKN1A, TF, HSP90B1, DLC1, CDC20, GBP1, MIR203A, MIR196A2, AICDA, ZIC2, F5,
ATP2B1, ADIPOQ, PRRX1, NDRG2, PYY, MSN, FGF7, EZH2, DEFA4, NOS3, IRS2, UGT2B10, MAL, CXCL12, PPP1R1B, CD5, SERPINB3, NFE2L2, ACADS, GSTT1, LTA, FGF2, IL17A, HSPB1, CA1,
PTH, B2M, WNT1, SLC2A3, MIR155, CHUK, HSP90AA1, CD274, MUC1, KIT, BMP7, TOP2A, TBC1D4, ABCB1, RAC1, MAGEA12, IFIT2, ENDOG, SENP5, PRDM1, ERBB2, PPFIA1, TACSTD2, S100A4, AGT,
GIP, GC, SEPTIN1, PTEN, CDK6, HMGA2, NNMT, RASSF4, BIRC5, NEDD8, BRAF, TSPO, MVP, GAD1, CYP1B1, AXL, FOSL1, SYK, NOD2, CDK4, APOD, CD151, LZTS1, CDK1, RELA,
SLC6A2, DNMT1, ITGA5, CALR, TAC1, MTNR1A, GGCX, MIR221, GRK3, ABCG2, ATM, CHRNB2, ATP7B, LASP1, BAK1, SFN, CYP2C9, GAS6, HNRNPK, ESR2, GCG, GSTM3, FDCSP, XRCC3, ACTA2,
IFNG, PGR, SFRP4, MFGE8, CRIPTO, PTGS2, CXCL10, BECN1, DEFB1, CDC73, TBX21, MIR125A, HOXB4, FOXO3, FABP5, HOXA1, CCN1, CCL20, TGM2, CHRNA3, PER2, NEIL2, HBEGF, CST3, PODXL,
SMAD3, LGALS3, ADH1C, CEACAM1, MIR181A2, RIGI, MGMT, FN1, KRT18, CPB2, H2AX, CES1, NAT1, NMT1, TP53, TSC2, LGALS9, VEGFD, CSRNP1, MAPK7, ADAM12, ANGPT1, ENO1, CALML3, CRK,
MIR145, CCNL1, CYP17A1, CES2, YAP1, ELF3, AXIN2, SOCS3, ITGB1, EGF, LPAR3, P4HA2, BDNF, CDC42, MIR27B, F2R, KRT17, E2F3, DEPDC1B, TSC1, TOP3A, MIR31, CA2, LEKR1, CEP55,
CXCR3, CDC7, LEPR, ADAMTS13, TNFRSF1B, CCL3, CAMP, TAS1R1, NME1, DEFB103B, TGFA, IGFBP3, FURIN, NGF, BCL2L1, XAF1, RACK1, PLG, F10, BAX, ODC1, OFD1, WFDC2, POSTN, IL23A,
BPIFB1, TLR2, LRP1B, HECA, GNA12, CYB561, IRF6, BRCA2, LIN28B, MAPK3, LGALS7, CCN2, VEGFC, MTUS1, NEIL1, GNAT1, TAPBP, SIRT3, BCL9, APC, FPGS, CD36, ZEB1, PROM1, LAMA1,
YWHAZ, PDGFC, CDC6, GJA1, NOX1, SKP2, IL1B, HOXB5, KIR2DL1, GSTM1, NPPB, TNC, NUCB2, TLN1, SOD2, CYP4F2, MAPK14, MIR211, PRDX4, COL4A1, VHL, SNAI2, PHLDA1, HLA-DQB1, CYP3A4,
NUMB, NQO1, GSTA1, HSPA4, CIP2A, ITGA6, MCM7, DPYD, FHIT, FSCN2, MMP3, MKI67, CD14, MSH2, ANXA1, ADPGK, MCPH1, VDR, EZR, CTNNBIP1, GAST, AHRR, JUN, ITGAM, CXADR,
DEFA3, ACE, NEWENTRY, MLH1, SORD, CYP27B1, CAV1, NTRK2, PGF, HSF1, ATG5, PITX1, BSG, EXOC4, FLG, MIR99A, RPS6, CD9, OAZ1, CDH3, TCF7L2, FGFR3, WIF1, DSG3, HMGA1,
NAMPT, TIMP2, BCL6, ESR1, TWIST1, SHH, KLF4, AKT1, FHL1, HIF1A, CX3CL1, PPP1CA, TFPI, APLN, LPL, MIA, FGFR1, HSPA8, CETP, CDKN2A, LRAT, AURKA, PTK2, ITGAV, TLR9,
MAD2L1, TPT1, ANO1, LBP, CXCR4, AMY1A, MIR191, MIA3, MMP14, XRCC5, SDC1, ALDH1A1, CYP26B1, HAMP, PRKCQ, UPP1, MET, CKS1B, TWIST2, GH1, POU5F1, MIRLET7B, FOLR1, HPSE, PIK3CA,
DDIT4, ALYREF, GDNF, LDLR, AGER, FGFR2, AOC1, TLR3, ITGAE, IDH1, PPBP, AMH, MIR222, NOTCH1, APOE, CTNND1, TRPM8, NRAS, BRCA1, CCR5, ST14, MICA, MAD1L1, PRNP, CLDN7,
ABO, LONP1, NBN, DNMT3B, COPS5, EREG, ILK, MAGEA3, MAGEA5P, FLOT1, SLPI, MT1F, SF3B3, SFRP5, OLR1, GAD2, WWP1, FCGR2A, RHOA, BCL2, BAG3, SMAD2, CCR7, MIR491, ATP6V1C1,
CDKN2B, ADAM17, CDKN1B, ICAM1, CCL7, CEACAM5, STAT1, IGF1R, DICER1, TNFSF11, MSH6, F2, BAG1, CYP3A5, HSPA5, DNMT3A, PRKCA, CXCL13, APOL1, ENG, FOXE1, PPARG, CRYAB, GIPR, LEP,
GSTP1, GDF15, CCT6A, CFL1, SEMA3B, AGR2, ANG, MAGEA4, TLR1, SRC, COMP, LTO1, HMOX1, ETV5, FOXM1, MBL2, SUMO1, RASSF1, ADAM29, IL6, ZNF510, CYP2E1, GIT1, GP1BA, TGFB3,
BUB1B, RSF1, RASSF2, NID2, KLF13, JAK2, NANOG, TRAF2, XIAP, SLC2A1, DAPK1, TMSB4X, NDUFA13, ITGA4, S100A14, MIF, SP1, IL25, CYBB, SREBF2, CCL2, CD34, MDM2, TBXT, RECK,
TGM3, GEMIN2, TNF, E2F1, PTCH1, CHEK2, LTF, CD24, AURKB, FASN, KRAS, ATG9A, MIR3651, TIMP1, KLK13, LIN28A, HLA-DQA1, SLC6A4, CD80, EPHX1, CASP3, HMGB1, NKX3-1, HRAS, CCND1,
RIPK1, NPY, ERCC2, CYP2D6, CNTN1, IDH2, SPRR1B, MIR27A, SERPINB4, RB1, LDOC1, ESRRA, RAP1A, DKC1, BPIFA1, DEFB103A, SFRP2, LOX, TFRC, XRCC6, DPAGT1, PDCD1, ADAM10, RAB3D, DSG2,
ERCC6, MAPK1, CP, HGF, CCL5, TNFSF10, CTSL, SEMA4D, SOX2, GRHL2, VANGL1, FOLH1, MIR137, TNFRSF10B, CLDN1, NOS2, CDK2AP1, MMP8, PSEN1, CCL21, RBMX, ZEB2, ADRB2, KRT6A, KRT8,
TRAF6, GJB6, HOXA7, CCR1, SPHK1, KRT2, CD109, ALDH2, TAX1BP1, PIDD1, BBC3, CHRNA7, COL16A1, TYMP, PTGS1, RICTOR, KRT14, NOX4, TET2, CTHRC1, PLAUR, LAMC2, LGALS3BP, BCR, CXCL14,
SMAD6, INHBA, PRF1, NAT2, BEX1, HMMR, MIA2, IRS1, MMP13, ABCC4, MMP1, DAG1, MUC16, LGALS1, FST, TMPRSS11A, MIR205, MMP28, CYP1A1, SQSTM1, MMP20, MMP2, TGFB1, DMBT1, XRCC1,
MAGEA1, EGFR, LEPQTL1, DNASE1L1, GNL3, CMKLR2, NFKB1, MUC7, HAS2, F8, IL18, MAP2, S100A7, PIK3C3, GZMB, TGFBR2, SMAD7, HLA-C, CCNE1, MALT1, ADH1B, GLCCI1, CTSK, IL23R, PIN1,
CXCL1, HSPA9, CTTN, EDNRB, BGLAP, LOXL4, MTDH, CDH1, NLK, SLCO1B3, IGF2BP3, RARA, HTR1A, MYC, IL9, S100A2, MTOR, TGIF1, BATF2, MIR181A1, CYP2R1, FGFR4, DELEC1, RAB25, IRAK1,
MIR186, PTH1R, CTLA4, MCM2, CHEK1, EDN1, ISG15, CXCL9, ITGA3, MTHFR, BMAL1, CXCL11, LIMS1, F9, PTHLH, CCNA1, CHFR, FGF21, ALDH1A3, MUC4, MIRLET7D, CBL, SPINK7, CYP2C19, TPD52L2,
ING1, DSPP, BHLHE41, HNRNPD, CCNB1, HOXA9, SP3, GHRL, CASR, THBS1, NR4A1, EXO1, CCL19, MDK, STMN1, FLT4, MIR29A, PECAM1, MIR21, SERPINF1, FRA11F, CDCA3, CA9, RRM2B, GCK,
COL1A1, DSC3, SPRR3, PRKAA2, HSD11B1, MIR146A, MAGEB2, MAGEA2, PCNA, LCN2, MCL1, ELAVL1, CDK2, PIK3CG, TPX2, FOXP3, PROC, PON1, CD82, PCBP2, XRCC4, VWF, PFN2, FAS, TP73,
PTTG1, BMI1, MAPT, PVR, EMP1, HSPB2, PTGER1, WT1, SMAD4, TMEM97, ITGB6, CASP4, ANGPT2, PRTFDC1, S100A6, ORM1, KRT19, ANXA5, GJB2, MMP9, CA12, AQP1, DPT, BIRC7, NFKBIA,
SLC36A1, BCAR1, VEGFA, CYP4B1, PLAU, CDIPT, PROS1, HBB, TP63, NTRK1, IL4, MIR494, NGFR, SIAH2, TGFBR1, LY96, XRCC2, CCNA2, PXN, PDPN, MAGED4B, UGT2B7, CASP8, CDCA2, SERPINA1,
RAF1, HOXB7, ALCAM, TLR4, PROX1, STAT5A, PSMD10

Gene list: oral
